positive regulation of leukocyte activation
Mus musculus, miEAA, miRPathDB GO Biological process mature

microRNAs (9):
- mmu-miR-148a-3p
- mmu-miR-148b-3p
- mmu-miR-152-3p
- mmu-miR-1948-3p
- mmu-miR-1960
- mmu-miR-3078-5p
- mmu-miR-378a-3p
- mmu-miR-509-5p
- mmu-miR-568
